# Oropharyngeal Neoplasms

Organism: Homo sapiens
Source: Comparative Toxicogenomics Database

Marker or mechanism genes (4):
- HLA-DQA1 (major histocompatibility complex, class II, DQ alpha 1): PMID 27749845
- HLA-DQB1 (major histocompatibility complex, class II, DQ beta 1): PMID 27749845
- HLA-DRB1 (major histocompatibility complex, class II, DR beta 1): PMID 27749845
- NDRG1 (N-myc downstream regulated 1): PMID 22972152

Identifier: MESH:D009959
